gstcd
Homo sapiens, Harmonizome dataset GeneRIF Biological Term Annotations

glutathione S-transferase, C-terminal domain containing.  (NCBI Entrez Gene Database, 79807)

Set type: biological term
Association: gene-biological term associations from literature-supported statements describing functions of genes
Measurement: association by literature curation

Genes (8):
- GSTT1 (glutathione S-transferase theta 1)
- INTS12 (integrator complex subunit 12)
- GSTP1 (glutathione S-transferase pi 1)
- HTR4 (5-hydroxytryptamine receptor 4)
- GSTCD (glutathione S-transferase C-terminal domain containing)
- TNS1 (tensin 1)
- AGER (advanced glycosylation end-product specific receptor)
- THSD4 (thrombospondin type 1 domain containing 4)
